Organism: Rattus norvegicus
Source: Rat Genome Database disease ontology annotations
Evidence codes: ISO sequence orthology

Genes annotated directly (1):
- Zfpm2 (zinc finger protein, multitype 2): ISO from CTD; ISO from OMIM; ISO from ClinVar PMID:25741868

Disease: Diaphragmatic Hernia 3
Identifier: DOID:9000460
Synonyms: DIH3
Parent terms: is a congenital diaphragmatic hernia
